regulation of nodal signaling pathway (GO:1900107)
Danio rerio, FishEnrichr library GO Biological Process GeneRIF Predicted zscore

Set type: genes predicted for the term from their co-expression with genes already linked to it

Genes (104):
vox smad5 wls ism1 vgll4l ctcf foxa3 apela her1 alcamb slc16a1b snw1 rarab snu13b esco2 ctnna1 cdt1 tbxta metap2b sox19a racgap1 her5 gsc wnt11 acvr1l
dpy30 ddx39ab lft1 sox11a elovl7b slc43a1a ryk vangl2 nog1 cyp26a1 arf1 grhl3 etv4 tjp3 nucleolin smo dlx3b pcna krt8 selenoh fgfr1a foxh1 fbl sall4 cldnb
ror2 ccnd1 irx7 utp25 yap1 hcfc1a sox11b etv5b gar1 rac1a dkc1 mych crabp2b id1 klf17 cenpw arf5 dhfr her7 ncaph cdc25b pou5f3 amotl2a ftr82 ajuba
foxi1 elavl1a asic4b hdac1 akap12b cdkn1ca rbpja hspb1 pard6gb cdh1 wee1 gpc4 sulf1 foxq1a tbx16 sae1 eif4ebp3l ezh2 ssrp1a pip5k1aa nolc1 smarca4a sfrp1a snai1a wnt5b
has2 tmprss4a cnot8 dvl2
